19061838-TableS5
Homo sapiens, Harmonizome dataset GeneSigDB Published Gene Signatures

Study: PMID:19061838
Link: http://genesigdb.org/genesigdb/signaturedetail.jsp?signatureId=19061838-TableS5
Set type: PubMedID
Association: gene-PubMedID associations by PubMedID of publication reporting gene signature
Measurement: association by data aggregation

Genes (24):
- ABAT (4-aminobutyrate aminotransferase)
- ACAT1 (acetyl-CoA acetyltransferase 1)
- AGXT (alanine--glyoxylate aminotransferase)
- ALDH6A1 (aldehyde dehydrogenase 6 family member A1)
- AQP7 (aquaporin 7)
- ASL (argininosuccinate lyase)
- BCKDHA (branched chain keto acid dehydrogenase E1 subunit alpha)
- BCKDHB (branched chain keto acid dehydrogenase E1 subunit beta)
- C6 (complement C6)
- CAMK2B (calcium/calmodulin dependent protein kinase II beta)
- CPT1A (carnitine palmitoyltransferase 1A)
- CREB1 (cAMP responsive element binding protein 1)
- CYP2B6 (cytochrome P450 family 2 subfamily B member 6)
- CYP51A1 (cytochrome P450 family 51 subfamily A member 1)
- F9 (coagulation factor IX)
- FAH (fumarylacetoacetate hydrolase)
- FASN (fatty acid synthase)
- FDPS (farnesyl diphosphate synthase)
- GBA3 (glucosylceramidase beta 3 (gene/pseudogene))
- OGDHL (oxoglutarate dehydrogenase L)
- PAPSS2 (3'-phosphoadenosine 5'-phosphosulfate synthase 2)
- RPL28 (ribosomal protein L28)
- SMAD2 (SMAD family member 2)
- TSC1 (TSC complex subunit 1)
